Transcription factor: SCRT1 (scratch family transcriptional repressor 1)
Species: Homo sapiens
Database: ChEA3 tissue library, liver
Content: genes co-expressed with the factor in samples of this tissue

Co-expressed genes (300):
OR10G2, PDIA2, CLPS, SYCN, IFNA6, RP11-736N17.11, PPY2P, RP3-363L9.1, LKAAEAR1, TJAP1, SAP25, SLC7A10, LRRC26, CSPG5, CTRB1, DLK2, SRRM4, AARS2, CTD-2318O12.1, GRIN1, SLC29A1, SHISA8, LCN10, DNPH1, PTF1A,
CTRB2, COL2A1, CUL9, MCCD1, YIPF3, RBPJL, DUX4L4, CYP2T1P, OR4E2, TMEM63B, PPY, GPR62, NCKIPSD, ESPNP, ABCC10, KMT2B, RP13-15M17.1, TONSL, NKX1-2, ZNF318, TMEM201, MRPS18A, XPO5, TAS1R3, CAMK2N2,
RP11-22B23.2, RP11-425D10.1, FTLP12, SLC19A1, NDP, RP11-349F21.1, SHISAL2A, ZNF219, NUP210P2, RPSAP33, RTN4R, ATP1B2, GPAA1, GOLGA2P1, OR5C1, SLC28A2, RP11-5A11.1, HSF1, CCHCR1, RP11-514P8.6, DUX4, IMPDH1P6, SIK1, PTGER1, LL22NC03-30E12.11,
MRM3P1, OR4A21P, DASS-312M4.10, CEP131, RP11-76E16.2, AP000860.2, RP11-728L1.1, IL9RP4, C1orf53, CTB-31N19.2, RPLP2P1, TPMTP3, XXBAC-B444P24.10, IFNB1, DNM1P32, HMGB1P29, RP11-648L3.1, DRD4, RP11-187E13.3, SCRIB, TUBB8P4, KRT38, TRAV3, ST13P16, OR7E31P,
PCMTD1P3, NDUFS5P6, AC007908.1, RAP1BP3, WARS1P1, ARSDP1, ATP5MC1P8, AC104389.32, RP4-801G22.2, RP13-52K8.1, TRBV12-3, USF1P1, IGHV1OR15-6, ACTL7A, ANP32D, RP11-457I16.4, AC093162.5, FBXL6, CLDN14, AC009474.1, MTND2P29, FBP2P1, PGBD5, RAD21L1, PRAMEF17,
RP13-177J6.4, CBX8, MTND1P29, MICD, TRBV10-3, RP11-347C18.4, SSMEM1, NKPD1, E2F1, PFKL, KLHDC3, RPL12P42, FAM222A, MRPS21P9, RP11-62E14.2, CTD-2193P3.1, AGO1, AP000357.4, AC103563.4, PPP1R17, OR2L6P, OR2T8, SRF, PTCHD3P3, ATP6V1E1P1,
RAB11FIP4, NCAN, PPFIA3, AC008074.5, RECQL4, METTL27, SLC16A8, KCNC3, GAREM2, CPSF1, AC055733.1, THEM6, RP11-486O13.5, BCAS2P2, TMEM151B, TRDV1, CTC-260E6.9, NCAPH2, MAPK8IP2, SLC35B2, RP11-719K4.7, FNDC10, MTND2P38, RP11-474C8.3, COX8C,
PRODH, CTD-2224J9.7, PRKAR1AP1, MROH1, TMED10P2, SLC39A4, RPL23AP15, RP1-130G2.1, RP11-178D12.2, CASKIN1, DHX16, FES, DUX4L47, RP3-340B19.5, RP4-801G22.3, GPR152, TRIM64, HAUS4, PGAM2, PSMA8, PRSS41, BFSP2, WDR88, OR10G1P, FUT1,
PRDX1P1, RP11-435F17.1, RPL23AP45, TRIM28, NECAB3, ARHGAP39, SPATC1L, C18orf63, CTC-505O3.1, CD1A, RP11-677M14.6, MTND6P4, LMF2, SLC49A3, MCIDAS, MYO19, MAMLD1, UPF1, AC010492.2, SNTA1, PPBPP1, POLD1, TSSK5P, AC133965.1, RHBDL3,
TRIM49, NAIF1, SLC12A9, RALY, TATDN2P1, H3P44, CERS1, WDR4, MRPL2, MYH14, IGKV3D-7, ASB16, DVL1, ACTL6B, SBF1, PUF60, CDC27P1, GNG3, MAP7D2, PI4KA, FBLL1, AC002486.3, TP73, DDX11L5, DDX49,
EMX1, RP11-844G16.1, NPHP4, CXXC1P1, WRNIP1, NXNL1, GNAT1, UNK, RP11-277J24.1, RPL23AP77, GFY, ZFP41, RP4-575N6.2, PPP1R37, RP11-290O12.1, FGFRL1, AC012362.3, TRBV6-6, LTB4R2, WDR97, SLC9B1P4, MAMSTR, JPH1, CTD-2547E10.3, PCNT,
TMEM179, VTI1BP2, LSS, TCF19, C17orf107, ATAD3B, NBPF22P, MOCS1P1, BCL2L2-PABPN1, RSL24D1P1, IGHVII-78-1, CNPY3, ANO7, HNRNPA3P12, CCR10, FOXO6, AC115115.4, GRIN2D, EHMT2, GUCY1B2, ASLP1, DGAT2L7P, ADCK5, PODXL2, CDH24
